Organism: Homo sapiens
Source: miEAA, miRTarBase mature

microRNAs (10):
- hsa-miR-30a-5p
- hsa-miR-3133
- hsa-miR-548az-5p
- hsa-miR-802
- hsa-miR-548at-5p
- hsa-miR-548t-5p
- hsa-miR-4480
- hsa-miR-186-5p
- hsa-miR-4786-3p
- hsa-miR-548n

microRNA set: ANKRD26
